Organism: Caenorhabditis elegans
Source: Gene Ontology annotations
Aspect: molecular function
Evidence codes: IBA biological aspect of ancestor

Genes annotated directly (2):
- pde-2 (putative 3',5'-cyclic phosphodiesterase pde-2): enables, IBA
- pde-5 (putative 3',5'-cyclic phosphodiesterase pde-5): enables, IBA

GO term: 3',5'-cGMP-stimulated cyclic-nucleotide phosphodiesterase activity
Catalysis of the reaction: nucleoside 3',5'-cyclic phosphate + H2O = nucleoside 5'-phosphate; catalytic activity is increased in the presence of cGMP.
Identifier: GO:0004118
Parent terms: is a 3',5'-cyclic-nucleotide phosphodiesterase activity
